Organism: Mus musculus
Source: miEAA, GO Annotations indirect mature

microRNAs (24):
mmu-miR-135a-2-3p, mmu-miR-181a-5p, mmu-miR-184-3p, mmu-miR-1843a-5p, mmu-miR-1903, mmu-miR-1949, mmu-miR-1955-3p, mmu-miR-207, mmu-miR-28a-5p, mmu-miR-296-5p, mmu-miR-3078-5p, mmu-miR-329-3p, mmu-miR-362-3p, mmu-miR-375-3p, mmu-miR-450b-3p, mmu-miR-466i-3p, mmu-miR-466l-3p, mmu-miR-5101, mmu-miR-615-5p, mmu-miR-684, mmu-miR-692, mmu-miR-708-5p, mmu-miR-712-5p, mmu-miR-742-3p

microRNA set: mammary gland epithelium development (GO:0061180)
